Set: Norovirus GII/Hu/HKG/2013/GII.4/CUHK-NS-141 VP1
Species: Homo sapiens
Database: Enrichr library Virus-Host PPI P-HIPSTer 2020
Set type: human proteins that interact, or are predicted to interact, with a virus or viral protein
Resource: http://phipster.org/

Genes (37):
- AP2A1 (adaptor related protein complex 2 subunit alpha 1)
- APP (amyloid beta precursor protein)
- ARHGEF4 (Rho guanine nucleotide exchange factor 4)
- ATM (ATM serine/threonine kinase)
- BAG3 (BAG cochaperone 3)
- BRCA1 (BRCA1 DNA repair associated)
- CD8A (CD8 subunit alpha)
- EP300 (EP300 lysine acetyltransferase)
- EZR (ezrin)
- FLNA (filamin A)
- FN1 (fibronectin 1)
- GAPDH (glyceraldehyde-3-phosphate dehydrogenase)
- GRB2 (growth factor receptor bound protein 2)
- ITGA4 (integrin subunit alpha 4)
- KIR3DS1 (killer cell immunoglobulin like receptor, three Ig domains and short cytoplasmic tail 1)
- LILRB1 (leukocyte immunoglobulin like receptor B1)
- LILRB2 (leukocyte immunoglobulin like receptor B2)
- MSN (moesin)
- NPM1 (nucleophosmin 1)
- RAD23B (RAD23 nucleotide excision repair protein B)
- SFN (stratifin)
- SQSTM1 (sequestosome 1)
- SRC (SRC proto-oncogene, non-receptor tyrosine kinase)
- STAT1 (signal transducer and activator of transcription 1)
- STAT3 (signal transducer and activator of transcription 3)
- TARS1 (threonyl-tRNA synthetase 1)
- TERF1 (telomeric repeat binding factor 1)
- TERF2 (telomeric repeat binding factor 2)
- UBC (ubiquitin C)
- UBD (ubiquitin like modifier D)
- VCAM1 (vascular cell adhesion molecule 1)
- YWHAB (tyrosine 3-monooxygenase/tryptophan 5-monooxygenase activation protein beta)
- YWHAE (tyrosine 3-monooxygenase/tryptophan 5-monooxygenase activation protein epsilon)
- YWHAG (tyrosine 3-monooxygenase/tryptophan 5-monooxygenase activation protein gamma)
- YWHAH (tyrosine 3-monooxygenase/tryptophan 5-monooxygenase activation protein eta)
- YWHAQ (tyrosine 3-monooxygenase/tryptophan 5-monooxygenase activation protein theta)
- YWHAZ (tyrosine 3-monooxygenase/tryptophan 5-monooxygenase activation protein zeta)
